microRNA set: GO0030240 skeletal muscle thin filament assembly
Species: Mus musculus
Database: miEAA, miRWalk GO mature

microRNAs (3):
mmu-miR-124-3p, mmu-miR-1a-3p, mmu-miR-181a-5p
